Gene list: GOMF_SUPERCOILED_DNA_BINDING
Species: Homo sapiens
Database: MSigDB 2026.2.Hs, GO molecular function
Description: supercoiled DNA binding
Exact source: GO:0097100

Members (5):
PSIP1 RPS3 HMGB2 HMGB1 TOP1
